Organism: Mus musculus
Source: miEAA, NPInter mature

microRNAs (5):
- mmu-miR-193a-3p
- mmu-miR-346-5p
- mmu-miR-491-5p
- mmu-miR-6394
- mmu-miR-7003-5p

microRNA set: NONMMUG032990
